Organism: Homo sapiens
Source: Enrichr library lncHUB lncRNA Co-Expression
Set type: genes whose expression correlates most with the named gene across public RNA-seq samples
Resource: https://amp.pharm.mssm.edu/lnchub/

Genes (100):
- ADGRF4 (adhesion G protein-coupled receptor F4)
- AHNAK2 (AHNAK nucleoprotein 2)
- AJUBA (ajuba LIM protein)
- ANXA8L1 (annexin A8 like 1)
- ARSI (arylsulfatase family member I)
- BICD2 (BICD cargo adaptor 2)
- BNC1 (basonuclin zinc finger protein 1)
- BRMS1 (BRMS1 transcriptional repressor and anoikis regulator)
- CDCA4 (cell division cycle associated 4)
- CDH3 (cadherin 3)
- CENPP (centromere protein P)
- CERS3 (ceramide synthase 3)
- CFAP251 (cilia and flagella associated protein 251)
- CLCA2 (chloride channel accessory 2)
- CLTB (clathrin light chain B)
- COL17A1 (collagen type XVII alpha 1 chain)
- CYP27C1 (cytochrome P450 family 27 subfamily C member 1)
- DCBLD1 (discoidin, CUB and LCCL domain containing 1)
- DEFB103A (defensin beta 103A)
- DEFB103B (defensin beta 103B)
- DLK2 (delta like non-canonical Notch ligand 2)
- DUSP7 (dual specificity phosphatase 7)
- EFNB1 (ephrin B1)
- EIF2S1 (eukaryotic translation initiation factor 2 subunit alpha)
- FGFBP1 (fibroblast growth factor binding protein 1)
- FLRT2 (fibronectin leucine rich transmembrane protein 2)
- FOSL1 (FOS like 1, AP-1 transcription factor subunit)
- FSCN1 (fascin actin-bundling protein 1)
- GJB2 (gap junction protein beta 2)
- GJB3 (gap junction protein beta 3)
- GJB5 (gap junction protein beta 5)
- GJB6 (gap junction protein beta 6)
- GNA15 (G protein subunit alpha 15)
- GPR68 (G protein-coupled receptor 68)
- GPR87 (G protein-coupled receptor 87)
- GSDMC (gasdermin C)
- HEPHL1 (hephaestin like 1)
- HTR7 (5-hydroxytryptamine receptor 7)
- IL1A (interleukin 1 alpha)
- IL20RB (interleukin 20 receptor subunit beta)
- IL24 (interleukin 24)
- IL36G (interleukin 36 gamma)
- IL36RN (interleukin 36 receptor antagonist)
- IPPK (inositol-pentakisphosphate 2-kinase)
- ITGA6 (integrin subunit alpha 6)
- KCTD11 (potassium channel tetramerization domain containing 11)
- KLC3 (kinesin light chain 3)
- KLK9 (kallikrein related peptidase 9)
- KRT14 (keratin 14)
- KRT16 (keratin 16)
- KRT17 (keratin 17)
- KRT6A (keratin 6A)
- KRT6B (keratin 6B)
- KRT6C (keratin 6C)
- KRT75 (keratin 75)
- KRTDAP (keratinocyte differentiation associated protein)
- LAMA3 (laminin subunit alpha 3)
- LAMB3 (laminin subunit beta 3)
- LAMC2 (laminin subunit gamma 2)
- LGALS7 (galectin 7)
- LGALS7B (galectin 7B)
- MAP7D1 (MAP7 domain containing 1)
- MEAK7 (MTOR associated protein MEAK7)
- MICALL1 (MICAL like 1)
- MSANTD3 (Myb/SANT DNA binding domain containing 3)
- NIPAL4 (NIPA like domain containing 4)
- NRG1 (neuregulin 1)
- PANX1 (pannexin 1)
- PKP3 (plakophilin 3)
- PLD4 (phospholipase D family member 4)
- PLEK2 (pleckstrin 2)
- PLSCR3 (phospholipid scramblase 3)
- PTHLH (parathyroid hormone like hormone)
- RHOD (ras homolog family member D)
- RIN1 (Ras and Rab interactor 1)
- RNASE7 (ribonuclease A family member 7)
- RPS6KA4 (ribosomal protein S6 kinase A4)
- S100A2 (S100 calcium binding protein A2)
- SACK1A (scaffolding CK1 anchoring protein A)
- SACK1C (scaffolding CK1 anchoring protein C)
- SACK1G (scaffolding CK1 anchoring protein G)
- SERPINB5 (serpin family B member 5)
- SFN (stratifin)
- SH2D5 (SH2 domain containing 5)
- SLC10A6 (solute carrier family 10 member 6)
- SNAI2 (snail family transcriptional repressor 2)
- SOX15 (SRY-box transcription factor 15)
- SPHK1 (sphingosine kinase 1)
- SPRR1B (small proline rich protein 1B)
- STK17A (serine/threonine kinase 17a)
- STON2 (stonin 2)
- TENM2 (teneurin transmembrane protein 2)
- THSD1 (thrombospondin type 1 domain containing 1)
- TM4SF19 (transmembrane 4 L six family member 19)
- TM4SF19-DYNLT2B (TM4SF19-DYNLT2B readthrough (NMD candidate))
- TRPV3 (transient receptor potential cation channel subfamily V member 3)
- TUBA4A (tubulin alpha 4a)
- TUBB6 (tubulin beta 6 class V)
- ULBP2 (UL16 binding protein 2)
- XG (Xg glycoprotein (Xg blood group))

Gene list: LINC00911
